Phenotype: normal chromatin silencing at centromere inner repeat
Species: Schizosaccharomyces pombe
Database: PomBase single-locus phenotype annotations
Description: A cellular process phenotype observed in the vegetative growth phase of the life cycle in which chromatin silencing at centromere inner repeat regions is normal (i.e. indistinguishable from wild type).
Identifier: FYPO:0006995
Synonyms: normal chromatin silencing at centromere imr; normal chromatin silencing at centromere inner repeat during vegetative growth; normal chromatin silencing at centromeric inner repeat region; normal heterochromatin silencing at centromere inner repeat
Parent terms: is a normal chromatin silencing at centromere

Genes whose perturbation gives this phenotype (16):
- cid13 (cytoplasmic poly(A) polymerase Cid13): cid13delta (deletion, reporter gene assay) PMID:17512405
- leo1 (RNA polymerase II-associated Paf1 complex protein Leo1): leo1::Hermes (disruption, Not assayed or wild type, cell growth assay) PMID:26518661
- mto1 (gamma tubulin complex linker Mto1): mto1delta (deletion, reporter gene assay) PMID:21215368
- epe1 (Jmjc domain-containing protein Epe1): epe1delta (deletion, cell growth assay) PMID:26518661; epe1delta (deletion, quantitative PCR) PMID:34731638
- rsc1 (RSC complex bromodomain subunit Rsc1): rsc1delta (deletion, reporter gene assay) PMID:21215368
- pli1 (SUMO E3 ligase Pli1): pli1-K3R (amino_acid_mutation, Not assayed or wild type, reporter gene assay) PMID:37970674
- cid16 (poly(A) polymerase Cid16): cid16delta (deletion, reporter gene assay) PMID:17512405
- cid11 (poly(A) polymerase Cid11): cid11delta (deletion, reporter gene assay) PMID:17512405
- nse5 (Smc5-6 complex non-SMC subunit Nse5): nse5delta (deletion, reporter gene assay) PMID:21215368
- lem2 (LEM domain nuclear inner membrane protein Heh1/Lem2): lem2-LuC (partial_amino_acid_deletion, Not assayed or wild type, reporter gene assay) PMID:37970674; lem2-K7R (amino_acid_mutation, Not assayed or wild type, reporter gene assay) PMID:37970674
- ulp1 (SUMO deconjugating enzyme Ulp1): nup107-ulp1 (fusion_or_chimera, Not assayed or wild type, reporter gene assay) PMID:37970674
- cid1 (terminal uridylyltransferase Cid1): cid1delta (deletion, reporter gene assay) PMID:17512405
- nup132 (nucleoporin, WD repeat Nup132): nup132delta (deletion, reporter gene assay) PMID:37970674
- wee1 (protein kinase Wee1): wee1delta (deletion, reporter gene assay) PMID:21215368
- spc34 (DASH complex subunit Spc34): spc34delta (deletion, reporter gene assay) PMID:21215368
- spd1 (ribonucleotide reductase (RNR) inhibitor): spd1delta (deletion, reporter gene assay) PMID:21215368
